# response to purine-containing compound (GO:0014074)

Organism: Mus musculus
Source: miEAA, GO Annotations indirect mature

microRNAs (30):
- mmu-miR-10a-3p
- mmu-miR-1192
- mmu-miR-1195
- mmu-miR-1199-5p
- mmu-miR-129-1-3p
- mmu-miR-129-2-3p
- mmu-miR-134-5p
- mmu-miR-136-5p
- mmu-miR-181a-5p
- mmu-miR-27a-5p
- mmu-miR-3064-5p
- mmu-miR-3085-3p
- mmu-miR-3087-3p
- mmu-miR-3089-5p
- mmu-miR-340-5p
- mmu-miR-34c-5p
- mmu-miR-362-5p
- mmu-miR-380-3p
- mmu-miR-425-5p
- mmu-miR-466f-3p
- mmu-miR-466h-3p
- mmu-miR-466q
- mmu-miR-467f
- mmu-miR-495-3p
- mmu-miR-669c-3p
- mmu-miR-709
- mmu-miR-758-3p
- mmu-miR-7a-5p
- mmu-miR-7b-5p
- mmu-miR-9-5p
